# mandibulofacial dysostosis with alopecia

Organism: Homo sapiens
Source: Alliance of Genome Resources disease annotations
Evidence codes: IAGP association of genotype and phenotype; IEA electronic annotation

A syndrome characterized by malar and mandibular hypoplasia, typically associated with abnormalities of the ears and eyelids, and with alopecia.

Associated genes (1):
- EDNRA (endothelin receptor type A): implicated, IAGP | implicated via orthology, IEA based on Ednra (Mmu)

Identifier: DOID:0060365
Synonyms: MFDA
Parent terms: is a syndrome; is a Mandibulofacial Dysostosis; is a alopecia
